# palatal shelf hypoplasia

Organism: Mus musculus
Source: Mouse Genome Informatics, Mammalian Phenotype annotations of single-gene genotypes

decrease in the number of normal cells in normal arrangement in the palatal projections from the inner part of the maxillary processes that fuse to form the secondary palate, typically resulting in decreased size

Genes whose perturbation gives this phenotype (10):
- Bmp7 (bone morphogenetic protein 7): Bmp7<tm1.2Dgra>/Bmp7<tm1.2Dgra> PMID:19127565
- Pdgfc (platelet-derived growth factor, C polypeptide): Pdgfc<tm1Nagy>/Pdgfc<tm1Nagy> PMID:15361870
- Ptch1 (patched 1): Ptch1<dl>/Ptch1<dl> PMID:23897749; Ptch1<dl>/Ptch1<tm1Mps> PMID:23897749
- Inpp5e (inositol polyphosphate-5-phosphatase E): Inpp5e<tm1.2Ssch>/Inpp5e<tm1.2Ssch> PMID:19668215
- Sim2 (single-minded family bHLH transcription factor 2): Sim2<tm1Shmb>/Sim2<tm1Shmb> PMID:12203729
- Tmem107 (transmembrane protein 107): Tmem107<schlei>/Tmem107<schlei> PMID:22698544
- am (amputated): am/am PMID:7441149
- Pbx1 (pre B cell leukemia homeobox 1): Pbx1<tm1Mlc>/Pbx1<tm1Mlc> PMID:21982646
- Msx1 (msh homeobox 1): Msx1<tm1Bero>/Msx1<tm1Bero> PMID:16330189
- Ift140 (intraflagellar transport 140): Ift140<cauli>/Ift140<cauli> PMID:24009529

Identifier: MP:0009883
Synonyms: hypoplastic palatal shelf
Parent terms: is a decreased palatal shelf size
